# cut following normal mitosis

Organism: Schizosaccharomyces pombe
Source: PomBase single-locus phenotype annotations

An inviable phenotype observed in the vegetative growth phase of the life cycle in which a cell becomes cut after it has undergone a normal mitotic nuclear division and passed through the subsequent mitotic interphase. In a cut phenotype, a cell undergoes septation despite abnormal chromosome segregation.

Genes whose perturbation gives this phenotype (1):
- cbf11 (DNA-binding transcription factor, CBF1/Su(H)/LAG-1 family Cbf11): cbf11delta (deletion, microscopy) PMID:37288768

Identifier: FYPO:0004592
Synonyms: cut following normal mitosis and interphase; cut following normal mitosis and passage through mitotic G1 phase; cut following normal mitosis during vegetative growth; cut following normal mitotic nuclear division; cut following normal nuclear division during mitotic cell cycle; septation following abnormal mitotic chromosome segregation with normal mitosis
Parent terms: is a cut; is a abnormal mitosis; is a abnormal vegetative cell phenotype following normal mitosis; is a abnormal cellular physical quality phenotype during vegetative growth
